# Dendritic cell, Breast, Breast Cancer

Organism: Mus musculus
Source: CellMarker 2.0
Tissue: Breast
Condition: Breast Cancer

Marker genes (3):
- Cd86 (CD86 antigen): experiment (PMID 30723576)
- Itgax (integrin alpha X): experiment (PMID 30723576)
- MHC II: experiment (PMID 30723576)

Cell Ontology: CL:0000451
Papers: Inhibition of Hedgehog signaling reprograms the dysfunctional immune microenvironment in breast cancer. Oncoimmunology 2019 (PMID 30723576)
